Gene set: LSM1
Species: Homo sapiens
Database: Harmonizome dataset Pathway Commons Protein-Protein Interactions
Description: LSM1, U6 small nuclear RNA associated. This gene encodes a member of the LSm family of RNA-binding proteins. LSm proteins form stable heteromers that bind specifically to the 3'-terminal oligo(U) tract of U6 snRNA and may play a role in pre-mRNA splicing by mediating U4/U6 snRNP formation. Increased expression of this gene may play a role in cellular transformation and the progression of several malignancies including lung cancer, mesothelioma and breast cancer. Alternatively spliced transcript variants have been observed for this gene, and a pseudogene of this gene is located on the short arm of chromosome 9. [provided by RefSeq, Nov 2011] (NCBI Entrez Gene Database, 27257)
Link: http://www.ncbi.nlm.nih.gov/gene/27257
Set type: interacting protein
Association: protein-protein associations from low-throughput or high-throughput protein-protein interaction data
Measurement: association by data aggregation

Genes (565):
ILF2, G3BP2, DDX1, ACLY, BCLAF1, HNRNPD, MED23, CSMD1, GTF2E2, MTDH, MTREX, TFPI, SRSF9, TJP1, ILF3, HNRNPLL, HSF4, UBC, NXF1, SNRPD1, LAD1, LSM7, ELF1, RPL31, POLR2H,
TSN, MSH2, GRHPR, STAU1, CNBP, LSM2, EIF3A, MTMR6, ESF1, RPL24, PPP1CA, FASTKD2, TARS2, LARS1, EBF1, PTPRC, SRP9, TRA2B, IMP3, DHX37, TRAF3IP3, ARHGAP35, HNRNPU, SMO, NARS1,
TXN, PPP1R10, AUH, FUBP3, H1-0, GRB7, DDX3Y, MRPS12, NOP9, TRIM25, IGF2BP2, XRCC5, FBL, ZC3H15, C19orf53, COBLL1, HNRNPK, TRIM28, POLR3C, DARS1, PTBP1, RRP1B, PSMB5, RPP30, NCOR2,
HNRNPA1, EIF3F, STRAP, XRN2, GRSF1, RXRB, RPL8, TAF15, RNMT, MAP4K4, HEXIM2, MSH6, DDX5, NARS2, RPS3A, PRPF3, RPS8, DCP1A, CAPRIN1, FUS, GLUD1, MOGS, PRPF31, POLR3A, RARS1,
HARS1, HNRNPL, SNRPC, KPNA2, MTHFD1L, PEG10, HADHB, CLIC1, PLK1, MPHOSPH10, RPS15A, PUS1, SRSF6, NME2, RBM27, MCM3, ZNF443, ABT1, SMU1, DNAJC9, DHX38, U2AF2, PES1, FMR1, ASCC3,
POLR2E, LIG3, PATL1, NDUFAF3, HNRNPA2B1, U2AF1, TRMT6, NPLOC4, HNRNPC, BUD23, H1-10, RPS9, LONP1, H1-4, DHX16, DCP1B, RUVBL1, HSPA1B, DHX15, MRPS2, CPSF1, EIF2S3, ADD3, CDC5L, ABCF1,
HNRNPH1, AIMP1, RPS27, HSPA8, DRG1, ZC3H4, ZNF787, SF3A1, YBX3, YY1, RPS10, GTF2I, H4C6, TRIB3, RPL23, SRSF7, LUC7L, PRKCI, ADD1, PCBP1, USP39, POLD1, YTHDF3, HNRNPR, MTHFD1,
PCBP2, SENP7, H3-3A, POP5, SRSF3, TNFRSF8, PANX3, CSTF1, LUC7L2, LUC7L3, HEXIM1, EXOSC5, RBM39, RBMX, DCP2, CTNND1, RPS7, EIF3C, EML4, MICU1, EPRS1, UTP6, CSTF3, EIF2S2, RPL17,
SSBP1, DDX47, TRMT112, TOX4, PARP1, SERBP1, SMARCC1, RBM22, NSD2, HDAC5, PSPC1, CHCHD1, RNASEH1, POU2F3, NSUN2, ATF7, KARS1, HDAC9, INPPL1, MARCKS, NMT1, TSLIG3A, EXOSC4, EIF3D, EEF1E1,
LYZ, PRKDC, QARS, QKI, RPS13, PARP12, SF1, DDX54, MATR3, N4BP1, OLA1, DDX39B, P3H1, SIN3A, THRAP3, ERH, DNAH9, SNRPD2, RPP38, CPSF6, SGPL1, RPL27A, LPAR2, CSDE1, RPL5,
ERCC5, WNK4, MARCKSL1, KMT2B, RBM42, SNRNP200, RPS12, HNRNPA0, TIA1, YTHDF2, SRSF4, UHRF1, RPS6, PRP4K, RPL35, TBL1XR1, RPS24, EIF2AK3, SUPT5H, FN1, MGME1, MARK2, EPB41L2, KHDRBS1, TIAL1,
HSP90AA1, TBL2, DDX17, SND1, CMYA5, LIN28B, POLRMT, PLPP3, PUS7, RPS11, ALKBH5, YBX1, SNRPA1, EIF3B, CCDC59, TOP1, HSPA9, EWSR1, RPS2, AIMP2, SRRT, PTCD1, DHRS2, LSM6, HSDL2,
DIS3L2, RPS4X, EIF4G1, SF3A3, PSMB8, DDX18, RBM15, RAMAC, MRPS18B, LSM4, PUF60, DECR1, RFC1, CACNA1A, HMGB3, NUCLEOLIN, SRSF1, DDX42, TRMT61B, LRRC59, SRSF11, SMURF2, SYNE1, BCL6, IGF2BP3,
ZC3HAV1, PRPF4, PGD, DECR2, RTCA, ERI1, FEN1, NFATC2IP, LSM14B, CALD1, DBR1, HNRNPAB, CWF19L1, TFB2M, METTL1, LDHA, H1-2, HNRNPM, HMGB1, HMGB2, PRPF19, HKDC1, EXOSC6, NONO, GEMIN2,
DNAH1, ASPH, RPS28, SDAD1, HNF4A, ARNT2, CPSF7, RPL3, SRP14, CPSF2, GPKOW, LSM14A, IGF2BP1, MAX, CIRBP, MAP4, EIF2AK2, TMEM214, RPS29, CRYZ, GTPBP1, IK, NUDT21, NOC4L, GTF2B,
RPS14, LRPPRC, VPS11, RPS25, PDF, PATZ1, ZMYND8, NOLC1, GUF1, DKC1, SF3B1, CNP, SNRNP70, EHHADH, MCM5, DUS3L, XRCC6, PRMT1, LRRC47, SNRPD3, RBM12, EXOSC8, UBE3A, ELAVL1, HNRNPH3,
LSM3, CSTF2, TSLIG3B, SRSF5, RPL38, IDI2, PBXIP1, SREK1, GRWD1, HNF1A, WASL, SPEN, HNRNPUL1, RPN1, OSBPL1A, CCAR1, FXR1, EIF2S1, EXOSC7, NELFB, DROSHA, RPS4Y2, UPF2, NOB1, MSI2,
TJP2, RPL22, UPF1, PRRC2A, API5, BCL11A, EIF4B, PABPN1, ZRANB2, PCDH9, KIF13B, RSL1D1, NOP56, UXT, SPTLC2, RPS18, PNN, HDLBP, GAR1, DDX21, RTCB, PEG3, EHMT1, POLR2C, SFPQ,
PNKP, HELZ2, RTRAF, RPL23A, SSB, EIF3L, PECR, XRN1, H1-5, MPDU1, EDC3, RFC4, IARS1, WNT16, EMG1, SUB1, KPNB1, MRPS23, DDX6, HNRNPF, TSLIG2, ALYREF, POLR1C, HNRNPA3, NELFE,
MPG, TRMT61A, TFAM, GEMIN5, EIF4H, ISY1, ASF1A, PTBP3, G3BP1, E2F1, LSM5, DAZAP1, RECQL, DIS3, UBAP2L, NKRF, NME4, MARS1, HDAC4, NOA1, DPY30, SRSF2, ADIPOR2, HARS2, SART1,
SYNCRIP, PIP4K2A, EIF4ENIF1, DDB2, USP7, ARID1A, XRCC1, KHSRP, TARDBP, PRPF8, SF3B2, GTF2E1, DDX55, RRP12, NRF1, SNRPB2, MYC, THUMPD1, WDR35, A1CF, MRM1, EFTUD2, MRPS9, SLIRP, RPS26,
RPS17, EIF3E, RPL26L1, RBM14, RPL26, ATIC, SHMT2, USP10, SAE1, BYSL, RPS23, SPATS2L, RPS3, TUBB, SF3B5, RBM3, EPHB6, TAF1, E2F3, MYBBP1A, DTYMK, LPAR4, DDX3X, EDC4, ZC2HC1A,
SF3B3, NAA38, PABPC1, KDM2A, SMN2, MAPK8IP3, PPARGC1A, HNRNPDL, DHX9, TIMCC, POP4, FUBP1, FHOD1, RBM19, RPL36A
